Gene set: 16618722-Table1
Species: Homo sapiens
Database: Harmonizome dataset GeneSigDB Published Gene Signatures
Study: PMID:16618722
Link: http://genesigdb.org/genesigdb/signaturedetail.jsp?signatureId=16618722-Table1
Set type: PubMedID
Association: gene-PubMedID associations by PubMedID of publication reporting gene signature
Measurement: association by data aggregation

Genes (99):
ZCWPW1, COL5A1, PTGS2, IGFBP5, SEC14L2, EDN1, NFATC2, NFKB2, RGS3, GSTM3, SOS1, MMP1, DLL4, TSC22D1, UNKL, SLIT2, BCL6, TLE2, EGFR, MLPH, KIF13B, RIPK4, CXCL12, CHRNA3, ABCG1,
F3, TNC, EFNA3, DDR1, SEMA4C, HMGA1, KLF9, CITED2, HIF1A, FGF1, ARHGEF7, CLDN7, LPL, ITGB4, CYP1A1, RHOA, ARHGEF17, SEMA4B, MME, LAMA5, PIM1, CTSH, GPC1, COL18A1, GJA4,
DCTN2, CDC42BPB, HK2, CELF5, SPAG6, TGFBI, MYO10, SERPINB9, EFNB2, SDC1, TRAF3IP3, MMP7, DUSP4, SLC2A3, VEGFA, PDLIM1, LEPR, PRDM15, ABCA1, EFNA1, PDGFA, IRF4, INSR, EPHB4, BCR,
VEGFB, RAPGEF5, GSTM2, ADA, FGF2, KLF15, TAGLN, VCAM1, PDE3A, VEGFD, SFRP1, CXCR4, NRP1, SEMA3C, PALM, VCAN, PKD1, MMP9, MPZL2, STK35, CD59, DUSP10, GSTM1, TWIST2
